Transcription factor: PKNOX1 (PBX/knotted 1 homeobox 1)
Species: Homo sapiens
Database: ChEA3 tissue library, fibroblast
Content: genes co-expressed with the factor in samples of this tissue

Co-expressed genes (300):
MTND4P11, CH17-223I5.7, RP5-966M1.5, SPANXD, TSGA10, CTD-2353N24.1, RP3-522D1.2, RP13-210D15.4, RP11-162G10.1, PTTG1P1, RP11-956A19.1, RP11-365D23.4, ZNF780A, KRT8P23, RP13-33H18.1, AC008173.1, CTF2P, RP11-613H2.1, CYP4F8, FCAR, RBBP4P2, RPL7P24, MED17, WDR35, SPANXN1,
NAIP, CTRC, ANKRD20A5P, IKZF3, SEMA4G, ATP1A4, IGHVII-28-2, ZNF114, SLC52A1, TSLIG3C, SMIM31, SPATA6L, METTL15P1, RP11-265D19.6, RCSD1, BNIP3P28, AC007394.3, CATSPERG, PON1, SPN, LILRB1, KLHDC10, KIR3DX1, SDCCAG8, SEC14L6,
AP005901.1, CA5A, MLLT10P1, TRNAU1AP, CTD-3088G3.8, RNF212, SLC35E1, DRC8, CTD-2651B20.5, NCMAP, FLT3LG, FAM227A, ATF7IP2, DNAH3, DMAC2L, ZNF567, SDS, ATP6V0A2, CD22, FAM221A, NLRP12, LRTOMT, NSRP1, VWA5B1, PIGR,
IGHVII-30-43, LRRC37A5P, RP11-307A17.2, RASL10B, NLRC3, CTB-167G5.6, B3GNT6, ANKRD26P4, FNBP1P1, LY9, RASGRP3, ZNF793, RP11-252I14.1, CERS5, FUT1, C2orf92, CEACAM8, IFT38, GPR62, LINC00328-2P, RPS6KA5, UNC13C, ZNF791, TCF23, DHODH,
PRDM7, MEFV, CACNG8, ILKAP, TMEM266, HAMP, MYO1F, SIGLEC8, A1BG, STAP2, ARSG, CD84, RNF125, HAUS8, CTD-2521M24.4, ITK, RP11-1016B18.1, SYTL1, CHST12, SGSM1, ZNF674, NUDT17, SLC19A3, C5AR1, MOCS3,
OR1AB1P, TRAPPC4, SACK1F, PHKG2, GPRC5D, RBM28, HINFP, ZNF556, ARID4A, SULT2A1, RFFL, SIM2, BBIP1, FRMPD3, NEMF, RP11-365F18.3, ZNF90, TLCD3B, PLA2G4D, RP5-961K14.2, ENY2, CMB9-22P13.1, ZNF383, SYT5, RBBP5,
BNIPL, RP11-791G16.2, BDH1, CTC-281F24.3, FLJ42102, LINC02210, RP11-270M14.1, OGFOD1, TNFSF14, CLEC7A, ZNF154, AGO3, FBXO16, CDC16, AL353898.1, CYP1A2, IYD, VAV1, FAM161A, AL645728.1, CTD-2369P2.12, RP11-497H16.7, ABHD18, RPL31P15, FANCD2OS,
FFAR4, PRRG4, BRI3BP, ANAPC16, PLIN5, EYS, TBX6, YWHAQP5, CYP20A1, AL354828.2, CTCFL, CHST6, CES4A, ARL11, FCRL2, ZNF726, GDPD1, GEMIN6, TRPM8, METTL2B, RP11-583F2.1, TFAP4, MORN3, CDHR4, SLC26A8,
ABHD1, RP11-346I3.2, NBPF20, KCNA7, ZNF273, TRIM73, AC069542.1, TSLIG1, ZNF713, CCDC200, RP13-210D15.9, ABCC6, ZNF716, TMEM191C, TBC1D30, SLC36A3, SLC35E3, CFAP97D1, TBXA2R, AC156455.2, CTB-159G17.3, KCTD19, CFAP92, GPR82, RP1L1,
UTP25, TTPA, ZNF788P, AC110926.4, ALG11, TNFRSF9, FBXO25, MPV17L, CABP4, C2orf81, RYR3, SPANXN5, KLRD1, BCAS4, MCM8, MRPS17, AF111168.1, KIF6, CAPS, RIMS2, ZNF665, ZNF350, SLC25A33, NME9, CTD-2037K23.1,
MYCBPAP, ZNF19, SPATA33, ZNF20, SOX7, XPNPEP3, CEACAM22P, AS3MT, XDH, ZNF630, IQCC, METTL15, PSPN, MRPL48, VENTXP4, AC007347.1, RP11-756A22.7, SNRPD1, SPC25, SEC14L4, RP5-1000K24.2, TVP23C, SLC15A1, STMND1, GINS3,
METAP1D, PAAF1, GHR, ELMOD1, NOTCH4, ZIM3, FTLP6, AC012454.4, ZNF169, SH2D3A, RP11-169L17.3, ABCA13, POLR1G, SMPD3, PCSK2, AC129778.2, PSMG4, NOS1, HOPX, POFUT3, PCLAF, IGHVII-20-3, LETM2, ZRSR2, ZNG1A
